GO term: FMN adenylyltransferase activity
Species: Nakaseomyces glabratus CBS 138
Database: Gene Ontology annotations
Description: Catalysis of the reaction: ATP + FMN = diphosphate + FAD.
Identifier: GO:0003919
Synonyms: ATP:FMN adenylyltransferase activity
Parent terms: is a adenylyltransferase activity
Aspect: molecular function
Evidence codes: ISS sequence or structural similarity

Genes annotated directly (1):
- FMNAT: enables, ISS PMID:19375431
